# EAST syndrome

Organism: Homo sapiens
Source: Orphanet rare diseases and associated genes

A rare genetic disease characterized by the association of epilepsy, ataxia, sensorineural hearing impairment, and renal tubulopathy. Patients present in infancy with generalized seizures, cerebellar dysfunction (including gait ataxia, intention tremor, and dysdiadochokinesis), and variable developmental delay and sensorineural hearing loss. Laboratory studies show persistent hypokalemic metabolic acidosis with hypomagnesemia. Additional reported neurologic features include brisk deep tendon reflexes, ankle clonus, extensor plantar responses, or nystagmus.

Associated genes (1):
- KCNJ10 (potassium inwardly rectifying channel subfamily J member 10): disease-causing germline mutation(s), PMID:19289823 PMID:20301317

Identifier: ORPHA:199343
Parent terms: is a Rare syndromic genetic deafness; is a Neurological channelopathy of the central nervous system due to a genetic potassium channel defect; is a Channelopathy with epilepsy; is a Hereditary ataxia; is a Rare syndromic intellectual disability without multiple congenital anomalies/dysmorphic syndrome; is a Genetic renal tubular disease; is a Rare renal tubular disease
